Gene list: parp1
Species: Homo sapiens
Database: Harmonizome dataset GeneRIF Biological Term Annotations
Description: poly (ADP-ribose) polymerase 1. This gene encodes a chromatin-associated enzyme, poly(ADP-ribosyl)transferase, which modifies various nuclear proteins by poly(ADP-ribosyl)ation. The modification is dependent on DNA and is involved in the regulation of various important cellular processes such as differentiation, proliferation, and tumor transformation and also in the regulation of the molecular events involved in the recovery of cell from DNA damage. In addition, this enzyme may be the site of mutation in Fanconi anemia, and may participate in the pathophysiology of type I diabetes. [provided by RefSeq, Jul 2008] (NCBI Entrez Gene Database, 142)
Set type: biological term
Association: gene-biological term associations from literature-supported statements describing functions of genes
Measurement: association by literature curation

Genes (138):
- CENPF (centromere protein F)
- TGFB1 (transforming growth factor beta 1)
- PAX8 (paired box 8)
- DNAAF4 (dynein axonemal assembly factor 4)
- EPAS1 (endothelial PAS domain protein 1)
- PARP3 (poly(ADP-ribose) polymerase family member 3)
- HSPA1B (heat shock protein family A (Hsp70) member 1B)
- TP53BP1 (tumor protein p53 binding protein 1)
- MIR223 (microRNA 223)
- AIFM1 (apoptosis inducing factor mitochondria associated 1)
- DTX3L (deltex E3 ubiquitin ligase 3L)
- PARP2 (poly(ADP-ribose) polymerase 2)
- CTCF (CCCTC-binding factor)
- NBN (nibrin)
- NMNAT1 (nicotinamide nucleotide adenylyltransferase 1)
- TREX1 (three prime repair exonuclease 1)
- ERCC2 (ERCC excision repair 2, TFIIH core complex helicase subunit)
- IFNAR1 (interferon alpha and beta receptor subunit 1)
- PARG (poly(ADP-ribose) glycohydrolase)
- XPA (XPA, DNA damage recognition and repair factor)
- PCNA (proliferating cell nuclear antigen)
- WRN (WRN RecQ like helicase)
- HSP90AA1 (heat shock protein 90 alpha family class A member 1)
- CARD10 (caspase recruitment domain family member 10)
- TOP1 (DNA topoisomerase I)
- SMAD3 (SMAD family member 3)
- GTF2I (general transcription factor IIi)
- ERCC6 (ERCC excision repair 6, chromatin remodeling factor)
- TNF (tumor necrosis factor)
- PTGS2 (prostaglandin-endoperoxide synthase 2)
- NOS2 (nitric oxide synthase 2)
- MGMT (O-6-methylguanine-DNA methyltransferase)
- RECQL4 (RecQ like helicase 4)
- NCAPH (non-SMC condensin I complex subunit H)
- HNRNPUL1 (heterogeneous nuclear ribonucleoprotein U like 1)
- ETS1 (ETS proto-oncogene 1, transcription factor)
- THBD (thrombomodulin)
- NFKB1 (nuclear factor kappa B subunit 1)
- APEX1 (apurinic/apyrimidinic endodeoxyribonuclease 1)
- CDKN1A (cyclin dependent kinase inhibitor 1A)
- MAPT (microtubule associated protein tau)
- MTUS1 (microtubule associated scaffold protein 1)
- RELA (RELA proto-oncogene, NF-kB subunit)
- NKX2-1 (NK2 homeobox 1)
- KDM5B (lysine demethylase 5B)
- TP53 (tumor protein p53)
- ERBB2 (erb-b2 receptor tyrosine kinase 2)
- ATM (ATM serine/threonine kinase)
- HES1 (hes family bHLH transcription factor 1)
- MSH2 (mutS homolog 2)
- MAPK1 (mitogen-activated protein kinase 1)
- SIRT1 (sirtuin 1)
- MMP9 (matrix metallopeptidase 9)
- MAFG (MAF bZIP transcription factor G)
- NFAT5 (nuclear factor of activated T cells 5)
- RAD18 (RAD18 E3 ubiquitin protein ligase)
- FBN1 (fibrillin 1)
- CDH1 (cadherin 1)
- MIRLET7A2 (microRNA let-7a-2)
- PARPBP (PARP1 binding protein)
- ILK (integrin linked kinase)
- CHFR (checkpoint with forkhead and ring finger domains)
- AKT1 (AKT serine/threonine kinase 1)
- FOXO1 (forkhead box O1)
- AURKB (aurora kinase B)
- NRF1 (nuclear respiratory factor 1)
- PAX6 (paired box 6)
- DNMT1 (DNA methyltransferase 1)
- PNKP (polynucleotide kinase 3'-phosphatase)
- NFE2L2 (NFE2 like bZIP transcription factor 2)
- BAG1 (BAG cochaperone 1)
- SET (SET nuclear proto-oncogene)
- DFFB (DNA fragmentation factor subunit beta)
- MACROH2A1 (macroH2A.1 histone)
- RECQL (RecQ like helicase)
- NCAPD2 (non-SMC condensin I complex subunit D2)
- BRCA1 (BRCA1 DNA repair associated)
- TOP2B (DNA topoisomerase II beta)
- CDKN1B (cyclin dependent kinase inhibitor 1B)
- MMP2 (matrix metallopeptidase 2)
- SIRT6 (sirtuin 6)
- CENPB (centromere protein B)
- MYC (MYC proto-oncogene, bHLH transcription factor)
- CTSB (cathepsin B)
- SFTPB (surfactant protein B)
- OGG1 (8-oxoguanine DNA glycosylase)
- PARP9 (poly(ADP-ribose) polymerase family member 9)
- APTX (aprataxin)
- KLF8 (KLF transcription factor 8)
- PARP1 (poly(ADP-ribose) polymerase 1)
- XRCC1 (X-ray repair cross complementing 1)
- MAPK3 (mitogen-activated protein kinase 3)
- PRKDC (protein kinase, DNA-activated, catalytic subunit)
- LGALS3 (galectin 3)
- IL6 (interleukin 6)
- BCL2 (BCL2 apoptosis regulator)
- EP300 (EP300 lysine acetyltransferase)
- HSPA1A (heat shock protein family A (Hsp70) member 1A)
- CST3 (cystatin C)
- SNCA (synuclein alpha)
- CREBBP (CREB binding lysine acetyltransferase)
- CENPE (centromere protein E)
- HFE (homeostatic iron regulator)
- PARP10 (poly(ADP-ribose) polymerase family member 10)
- CASP3 (caspase 3)
- TRPM2 (transient receptor potential cation channel subfamily M member 2)
- IL10 (interleukin 10)
- CHD1L (chromodomain helicase DNA binding protein 1 like)
- SMAD4 (SMAD family member 4)
- TRIM28 (tripartite motif containing 28)
- SH3BP2 (SH3 domain binding protein 2)
- NEIL1 (nei like DNA glycosylase 1)
- SP3 (Sp3 transcription factor)
- BRCA2 (BRCA2 DNA repair associated)
- ESR1 (estrogen receptor 1)
- XRCC5 (X-ray repair cross complementing 5)
- SFPQ (splicing factor proline and glutamine rich)
- HNRNPA2B1 (heterogeneous nuclear ribonucleoprotein A2/B1)
- IL1A (interleukin 1 alpha)
- MRE11 (MRE11 double strand break repair nuclease)
- APOD (apolipoprotein D)
- CBX5 (chromobox 5)
- SMAD2 (SMAD family member 2)
- SP1 (Sp1 transcription factor)
- MDC1 (mediator of DNA damage checkpoint 1)
- GZMA (granzyme A)
- RHOB (ras homolog family member B)
- MTOR (mechanistic target of rapamycin kinase)
- XPC (XPC complex subunit, DNA damage recognition and repair factor)
- NR1H4 (nuclear receptor subfamily 1 group H member 4)
- PARP4 (poly(ADP-ribose) polymerase family member 4)
- CHEK1 (checkpoint kinase 1)
- ABCB1 (ATP binding cassette subfamily B member 1)
- TERF1 (telomeric repeat binding factor 1)
- XRCC6 (X-ray repair cross complementing 6)
- HIF1A (hypoxia inducible factor 1 subunit alpha)
- PHEX (phosphate regulating endopeptidase X-linked)
- H2AX (H2A.X variant histone)
